UBE2M (Homo sapiens): relations recorded in MSigDB transcription factor motif sets

UBE2M has its expression controlled by EGR1; EGR2; EGR3; MYB; NRF1; TFAP2A; TFAP2C; ZIC3.